inositol 1,4,5-trisphosphate-gated calcium channel activity
Sus scrofa, Gene Ontology annotations

Enables the transmembrane transfer of a calcium ion by a channel that opens when inositol 1,4,5-trisphosphate (IP3) has been bound by the channel complex or one of its constituent parts.

Identifier: GO:0005220
Synonyms: inositol 1,4,5-trisphosphate-sensitive calcium-release channel activity; inositol-1,4,5-trisphosphate receptor activity; InsP3 receptor; IP3 receptor activity
Parent terms: is a intracellularly gated calcium channel activity
Child terms with annotated genes: inositol 1,4,5-trisphosphate receptor activity involved in regulation of postsynaptic cytosolic calcium levels (1)
Aspect: molecular function
Evidence codes: IBA biological aspect of ancestor; IEA electronic annotation

Genes annotated directly (3):
- ITPR3 (inositol 1,4,5-trisphosphate receptor type 3): enables, IEA; IBA
- ITPR2 (inositol 1,4,5-trisphosphate receptor type 2): enables, IEA
- ITPR1 (inositol 1,4,5-trisphosphate receptor type 1): enables, IEA; IBA
